Organism: Sus scrofa
Source: Gene Ontology annotations
Aspect: molecular function
Evidence codes: IBA biological aspect of ancestor; IEA electronic annotation

Genes annotated directly (3):
- CD47 (CD47 molecule): enables, IEA; IBA
- F2 (coagulation factor II, thrombin): enables, IEA
- SDC4 (syndecan 4): enables, IBA

GO term: thrombospondin receptor activity
Combining with thrombospondin and transmitting the signal to initiate a change in cell activity.
Identifier: GO:0070053
Parent terms: is a signaling receptor activity
